amyotrophic lateral sclerosis type 13
Saccharomyces cerevisiae S288C, Alliance of Genome Resources disease annotations

An amyotrophic lateral sclerosis where a mutation that has material basis in the ATXN2 gene on chromosome 12 contributes to suscepitbility.

Identifier: DOID:0060204
Synonyms: ALS13; amyotrophic lateral sclerosis 13
Parent terms: is a amyotrophic lateral sclerosis
Evidence codes: ISS sequence or structural similarity

Associated genes (1):
- PBP1 (Pbp1p): implicated, ISS based on ATXN2 (Hsa) PMID:37509182
